Organism: Danio rerio
Source: Gene Ontology annotations
Aspect: molecular function
Evidence codes: IBA biological aspect of ancestor; IEA electronic annotation

Genes annotated directly (2):
- mtap: enables, IEA; IBA
- lacc1 (laccase domain multifunctional purine nucleosidase 1): enables, IEA; IBA

GO term: S-methyl-5-thioadenosine phosphorylase activity
Catalysis of the reaction: 5'-methylthioadenosine + phosphate = adenine + 5-methylthio-D-ribose 1-phosphate.
Identifier: GO:0017061
Synonyms: 5'-methylthioadenosine phosphorylase activity
Parent terms: is a purine-nucleoside phosphorylase activity
